GO term: mandelate metabolic process
Species: Mus musculus
Database: Gene Ontology annotations
Description: The chemical reactions and pathways involving mandelate, the anion of mandelic acid. Mandelic acid (alpha-hydroxybenzeneacetic acid) is an 8-carbon alpha-hydroxy acid (AHA) that is used in organic chemistry and as a urinary antiseptic.
Identifier: GO:0018924
Synonyms: mandelate metabolism; mandelic acid metabolic process; mandelic acid metabolism
Parent terms: is a monocarboxylic acid metabolic process; is a benzene-containing compound metabolic process
Aspect: biological process
Evidence codes: ISO sequence orthology

Genes annotated directly (1):
- Hao2 (hydroxyacid oxidase 2): involved in, ISO
